glycerophospholipid metabolic process
Homo sapiens, Harmonizome dataset GO Biological Process Annotations 2015

The chemical reactions and pathways involving glycerophospholipids, any derivative of glycerophosphate that contains at least one O-acyl, O-alkyl, or O-alkenyl group attached to the glycerol residue. (Gene Ontology, GO_0006650)

Link: http://amigo.geneontology.org/amigo/term/GO:0006650
Set type: biological process

Genes (222):
PLCG2, PIGB, MTMR2, GPD1L, PTDSS1, CHAT, HADHB, SH3YL1, PLA2G2A, PLA2G1B, INPP5A, PLCB1, SELENOI, SMG1, LCLAT1, PLA2G4F, MTMR3, FIG4, PIK3R2, PIGN, SERINC2, ETNK1, GPD1, GPAT4, PLA2G4D,
INPPL1, PIP5KL1, PLAAT3, PIK3R4, PIGG, PNPLA3, GPAM, MTMR1, SERAC1, PIP4K2A, PIGL, MECP2, LPGAT1, INPP5F, PGAP2, PCYT2, INPP5E, PLD4, MBOAT1, LPCAT1, LPIN1, PLCD4, PNPLA2, PIK3R1, PIK3CA,
HADHA, PLB1, INPP4B, APOA1, PI4K2B, PIP5K1C, PAFAH1B1, DPM3, ATM, INPP5D, PDGFRB, PON1, LPCAT4, ENPP2, ARF1, PGS1, GPAT3, CETP, MBOAT7, PIK3CD, PLA2G4C, CDS1, DRD2, APOA2, PIKFYVE,
SLC44A5, PIK3R3, PIGQ, PIGZ, DBI, PLA2G6, PIP5K1B, PI4KB, SLC44A2, PIGM, CD81, LPCAT2, CEPT1, PIP4K2B, PIGY, MTMR6, PIGV, INPP5B, PIP4K2C, MTMR4, AGPAT1, PIGH, PIGA, DGAT2, ACP6,
PLD1, SLC44A1, SLC44A3, MPPE1, PNPLA8, PLD2, ALDH5A1, PLA2G2E, PI4KA, THEM5, FAR1, PLA2G12A, PTEN, AGPAT4, APOA5, CHPT1, PCYT1B, PLA2G15, PLA2G10, IP6K1, LPIN3, INPP5K, PIGX, PI4K2A, ABHD3,
SMPD4, FABP5, CDIPT, PLA2G4E, PIGP, TAMM41, LCAT, SERINC3, ACHE, PLEK, TAFAZZIN, PIGO, PIP5K1A, GPCPD1, PIK3C2B, PIGU, BPNT2, PIK3C2A, IMPA2, PLA1A, PIGF, PITPNM3, VAC14, PIGW, CRLS1,
PIK3R6, PLA2G2D, SERINC1, PEMT, PLBD1, OCRL, PGAP3, SERINC5, PLA2G3, PIK3R5, SYNJ2, PTDSS2, MGLL, PLA2G5, CHKA, ARF3, TPTE2, LPCAT3, GPLD1, PLA2G4A, INPP5J, PCYT1A, GNPAT, AGPAT5, DPM1,
IMPA1, PLSCR1, DGAT1, CSF1R, PLCH2, PTPMT1, ABHD5, PIGC, AGPAT2, MBOAT2, AGPAT3, SYNJ1, PHOSPHO1, PITPNB, BPNT1, ALOX15, IP6K2, MTMR7, LIPC, PISD, PIK3CG, PIK3C2G, CDS2, INPP4A, MTM1,
PLD3, INPP1, IP6K3, ABHD12, MTMR14, PIK3C3, ETNK2, FGF2, PLD6, PNPLA6, SACM1L, DPM2, GPAT2, LPIN2, PYURF, CWH43, PIK3CB, PLA2G2F, CHKB, SLC27A1, AJUBA, SLC44A4
